Relations of Homo sapiens OMD in MSigDB transcription factor motif sets, through Pathway Commons

OMD has its expression controlled by CEBPA; FOXA1; FOXI1; FOXO3; FOXO4; FOXQ1; JUN; LEF1; MEF2A; NF1; PITX2; POU2F1; POU3F1.